# helicase activity

Organism: Drosophila melanogaster
Source: Gene Ontology annotations
Aspect: molecular function
Evidence codes: IBA biological aspect of ancestor; IDA direct assay; IEA electronic annotation; IKR key residues; ISS sequence or structural similarity; TAS traceable author statement

Catalysis of the reaction: ATP + H2O = ADP + phosphate, to drive the unwinding of a DNA or RNA helix.

Genes annotated directly (12):
- abs (abstrakt): enables, ISS PMID:10908586
- CG11403 (uncharacterized protein): enables, IEA; ISS PMID:10908586
- CG1582 (uncharacterized protein): enables, IBA; ISS PMID:10908586
- CG3225 (uncharacterized protein): enables, IBA; ISS PMID:10908586
- CG32344 (uncharacterized protein): enables, ISS PMID:10908586
- CG7878 (uncharacterized protein): enables, ISS PMID:10908586
- hay (haywire): enables, TAS PMID:1454518; ISS PMID:1458540
- kz (kurz): enables, IBA; ISS PMID:10908586
- mle (maleless): enables, TAS PMID:8288132; ISS PMID:10908586
- RecQ4 (RecQ4 helicase): enables, IEA; ISS PMID:10908586
- spn-E (spindle E): enables, IBA; ISS PMID:10908586
- tst (twister): enables, ISS PMID:10908586

Genes annotated directly: enables, IEA (14):
armi Blm CG31368 CG6204 CG6701 Dna2 Helz Mcm3 Mov10 RecQ5 Rtel1 Setx Upf1 Xpd

Genes annotated directly: enables, IBA (5):
ath, l(2)37Cb, CG32533, Dhx15, CG8915

Shown not to apply (1):
- bgcn (benign gonial cell neoplasm): enables, IKR PMID:10924476

Complexes and other annotated entities (1):
- CMG helicase complex: enables, IDA PMID:16798881

Further genes annotated to more specific terms (55):
SoYb, Mcm2, pths, CG9143, Dbp45A, Brr2, eIF4A, rec, Ddx56, CG6418, obe, Dbp21E2, rept, BoYb, Mcm6, ais, pont, Mtr4, Dbp80, CG8611, Ku80, fs(1)Yb, Ddx1, CG10333, Gem3,
mahe, Mcm7, CG9630, PolQ, Prp5, Suv3, Fancm, pit, CG7483, Rhau, dpa, Rm62, Prp16, Rs1, Dbp73D, Mcm5, CG5800, CG10077, mus301, mtDNA-helicase, rin, Hel25E, bel, Pif1, pea,
Irbp, me31B, CG14443, vas, Marcal1

Identifier: GO:0004386
Synonyms: ATP-dependent helicase activity
Parent terms: is a nucleic acid conformation isomerase activity; is a catalytic activity, acting on a nucleic acid; is a ATP-dependent activity
Child terms with annotated genes: DNA helicase activity (31); RNA helicase activity (58); DNA/RNA helicase activity (2)
